secondary alcohol biosynthetic process
Rattus norvegicus, Gene Ontology annotations

The chemical reactions and pathways resulting in the formation of secondary alcohol.

Identifier: GO:1902653
Synonyms: secondary alcohol anabolism; secondary alcohol biosynthesis; secondary alcohol formation; secondary alcohol synthesis
Parent terms: is a alcohol biosynthetic process; is a secondary alcohol metabolic process
Child terms with annotated genes: cholesterol biosynthetic process (33); zymosterol biosynthetic process (17)
Aspect: biological process
Evidence codes: IEA electronic annotation

Genes annotated directly: involved in, IEA (4):
Fdft1, Fdps, Nsdhl, Pmvk

Further genes annotated to more specific terms (30):
Cftr, AABR07021955.1, LOC120102490, Hmgcr, Lbr, Lss, Lipa, Insig1, Ch25h, Hsd17b7, Ebp, Mvk, Msmo1, Idi1, Spatc1l, Npc1l1, Apoa1, Dhcr24, Mvd, Acat2, Ces1d, G6pd, Sqle, Cyp51, Tm7sf2,
Arv1, Dhcr7, Hmgcs1, Sc5d, Insig2
